# increased susceptibility to bacterial pathogens

Organism: Caenorhabditis elegans
Source: WormBase phenotype annotations

Animals are more prone to infection by bacterial pathogens compared to control animals.

Genes whose perturbation gives this phenotype (22):
- ajm-1 (Apical junction molecule;Apical junction molecule ajm-1): (RNAi) WBPaper00049111
- C34F6.11 (MARVEL domain-containing protein): (RNAi) WBPaper00058948
- col-101 (Nematode cuticle collagen N-terminal domain-containing protein): (RNAi) WBPaper00058948
- col-103 (Nematode cuticle collagen N-terminal domain-containing protein): (RNAi) WBPaper00058948
- col-159 (Nematode cuticle collagen N-terminal domain-containing protein): (RNAi) WBPaper00058948
- col-160 (Nematode cuticle collagen N-terminal domain-containing protein): (RNAi) WBPaper00058948
- col-178 (Nematode cuticle collagen N-terminal domain-containing protein): (RNAi) WBPaper00058948
- col-179 (Nematode cuticle collagen N-terminal domain-containing protein): (RNAi) WBPaper00058948
- col-80 (Putative cuticle collagen 80): (RNAi) WBPaper00058948
- col-92 (Nematode cuticle collagen N-terminal domain-containing protein): (RNAi) WBPaper00058948
- col-93 (Nematode cuticle collagen N-terminal domain-containing protein): (RNAi) WBPaper00058948
- col-94 (Nematode cuticle collagen N-terminal domain-containing protein): (RNAi) WBPaper00058948
- col-98 (Nematode cuticle collagen N-terminal domain-containing protein): (RNAi) WBPaper00058948
- daf-7 (Dauer larva development regulatory growth factor daf-7): (allele) WBPaper00045859
- dlg-1 (Disks large homolog 1): (RNAi) WBPaper00049111
- drl-1 (Protein drl-1): (RNAi) WBPaper00058948
- gcy-8 (Receptor-type guanylate cyclase gcy-8): (allele) WBPaper00065541
- ilys-5 (lysozyme): (allele) WBPaper00066975
- lim-4 (LIM/homeobox protein lim-4): (allele) WBPaper00065541
- nhr-49 (NR LBD domain-containing protein;Nuclear hormone receptor family member nhr-49): (RNAi) WBPaper00049111
- nsy-1 (Mitogen-activated protein kinase kinase kinase nsy-1;mitogen-activated protein kinase kinase kinase): (RNAi) WBPaper00044737
- odr-7 (Nuclear hormone receptor family member odr-7): (allele) WBPaper00065541

Identifier: WBPhenotype:0002355
Parent terms: is a pathogen susceptibility increased; is a response to bacteria variant
